# microtubule bundle

Organism: Homo sapiens
Source: miEAA, miRPathDB GO Cellular component mature

microRNAs (4):
- hsa-miR-296-3p
- hsa-miR-519a-3p
- hsa-miR-519b-3p
- hsa-miR-519c-3p
